GO term: oligosaccharyltransferase complex
Species: Drosophila melanogaster
Database: Gene Ontology annotations
Description: A protein complex that is found in the endoplasmic reticulum membrane of eukaryotes and transfers lipid-linked oligosaccharide precursor to asparagine residues on nascent proteins. The complex includes at least eight non-identical subunits. Different forms of the complex containing distinct subunits have been detected in mammals.
Identifier: GO:0008250
Synonyms: oligosaccharyl transferase complex; OST complex
Parent terms: is a membrane protein complex; is a endoplasmic reticulum protein-containing complex; is a transferase complex; part of endoplasmic reticulum membrane
Child terms with annotated genes: oligosaccharyltransferase complex A (9); oligosaccharyltransferase complex B (8)
Aspect: cellular component
Evidence codes: IBA biological aspect of ancestor; IEA electronic annotation; NAS non-traceable author statement

Genes annotated directly (11):
- CG31460 (uncharacterized protein): part of, NAS PMID:25940448
- CG33303 (uncharacterized protein): part of, NAS PMID:25940448; IBA; IEA
- CG33774 (uncharacterized protein): part of, NAS PMID:25940448
- CG9662 (uncharacterized protein): part of, NAS PMID:25940448; IEA; IBA
- Dad1 (Defender against apoptotic cell death 1): part of, NAS PMID:25940448; IEA; IBA
- kud (kuduk): part of, NAS PMID:25940448; IEA
- Ost48 (Oligosaccharyltransferase 48kD subunit): part of, NAS PMID:25940448; IBA
- OstDelta (Oligosaccharide transferase Delta subunit): part of, NAS PMID:25940448; IEA; IBA
- Ostgamma (Oligosaccharide transferase gamma subunit): part of, NAS PMID:25940448; IBA
- Stt3A (Catalytic subunit 3A of the oligosaccharyltransferase complex): part of, NAS PMID:25940448; IBA
- Stt3B (Catalytic subunit 3B of the oligosaccharyltransferase complex): part of, NAS PMID:25940448; IBA; IEA
